Gene list: decreased inflammatory response
Species: Mus musculus (genes given as human orthologs)
Database: Harmonizome dataset MPO Gene-Phenotype Associations
Description: An abnormal reduction in the inflammatory response to injury or infection. (Human Phenotype Ontology, HP_0012648)
Link: http://www.informatics.jax.org/searches/Phat.cgi?id=MP:0001876
Set type: phenotype
Association: gene-phenotype associations from phenotyping studies of knockout mice
Measurement: association by various assays depending on phenotype

Genes (218):
TACR1, RAG1, VIPR2, FCER1A, CAV1, IKBKG, EDNRB, MMP2, CXCL9, TBXAS1, MIF, IDO2, IL6, APOE, PTGS1, PTK2B, SELP, LTA4H, LTC4S, TNFAIP6, RIOX2, TLR2, HLA-DMA, ICAM1, PTGS2,
BTK, PRKCG, CLIC4, PLA2R1, MMP3, CCL5, STX2, IL3, RETNLB, PIK3CG, LTB4R2, LBP, IL33, CCKBR, CD28, MPO, NFKBIB, IL12A, CASP3, PTGER1, TRADD, PTPRC, TLR4, LTB4R, GAB2,
CCR6, APCS, LTA, CD83, ABCC1, NSMAF, TRIP10, PTGER4, IL17A, CCL17, PTGDR2, ALOX5AP, IDO1, MMP1, TERF2IP, PYCARD, NOS1, PARP1, APBA3, CCR4, GNA11, TNFRSF4, IRAK4, IRAK2, PRKAR1B,
PLA2G10, CERS6, EPHB6, PIK3CD, NR1H3, UBE2N, TYROBP, ACOT11, IL12B, RELB, CEBPB, IL17RC, TNFRSF1A, TNF, FPR2, S100A9, ANXA5, PTGDS, KIT, PLIN2, MAPKAPK2, GSN, KIF1C, ENPP2, F3,
CASP4, NPY1R, CREB3L3, IFNGR1, EEF1A2, TRPV1, CEBPD, STXBP2, TSLP, SLC37A4, PTGDR, SPP1, IL15, PLA2G5, F2, IL1R1, CCR2, STIM1, AIMP1, NLRP10, FCGR2A, CCR1, HRH4, IGHM, RAG2,
ORAI1, SPHK1, CD74, NR2C2, LITAF, PTGIR, NLRP12, PTGES, TLR9, BIRC3, CD81, CYSLTR1, SEMA4A, NOS2, ADORA3, IL13RA2, RIPK3, BBS12, AHR, PGF, CRH, MAP3K8, RHOH, ECM1, MMP19,
CD40, BID, HRH1, CD207, CPA3, FUT7, CCL3L3, PLAU, ITGAL, IFNGR2, CXCL6, CD1D, ICOSLG, CD33, IL17RA, NOD2, SUV39H1, CCL13, PTAFR, TRPM2, IL34, IFNG, NLRP3, CCR5, CXCL10,
CLEC4D, ITGB2, TNFSF4, AOC3, MS4A2, IL18, CYSLTR2, CCRL2, BDKRB1, IL17F, MYD88, F2RL1, IL1B, SERPINB4, CD14, TNFSF14, F2R, TLR3, PLA2G3, IL21R, TRAF3IP2, IL17RB, GCA, STAT1, EGR1,
FCER1G, BCL2A1, MMP9, TGM2, CCR7, ALOX5, GGT5, IL13, LY96, FCGR1A, MEP1B, CD44, CLEC4E, IL4, S1PR3, PELI1, B4GALT1, TICAM1
